Pathway: Hereditary Coproporphyria (HCP)
Species: Rattus norvegicus
Database: SMPDB, Enrichment Map gene sets
Identifier: SMP0000342
Note: members projected from human orthologs

Genes (14):
Alad, Blvra, Cox15, Cpox, Fech, Flvcr2, Ftmt, Gusb, Hmbs, Hmox1, Ppox, Ugt2b34l1, Urod, Uros
